# Glutamatergic cell, Brain

Organism: Mus musculus
Source: CellMarker 2.0
Tissue: Brain
Condition: normal

Marker genes (6):
- Slc17a6 (solute carrier family 17 (sodium-dependent inorganic phosphate cotransporter), member 6): experiment (PMID 32749220)
- Cbln2 (cerebellin 2 precursor protein): experiment (PMID 32749220)
- Scn2a (sodium channel, voltage-gated, type II, alpha): reported as Scn2a1; experiment (PMID 32749220)
- Cacna2d1 (calcium channel, voltage-dependent, alpha2/delta subunit 1): experiment (PMID 32749220)
- Shox2 (SHOX homeobox 2): experiment (PMID 32749220)
- Adcyap1 (adenylate cyclase activating polypeptide 1): experiment (PMID 32749220)

Papers: Heterogeneous somatostatin-expressing neuron population in mouse ventral tegmental area. eLife 2020 (PMID 32749220)
